Complex III assembly
Rattus norvegicus, Reactome, Enrichment Map gene sets

Identifier: R-RNO-9865881.1
Note: members projected from human orthologs

Genes (17):
Cyc1, Fxn, Hscb, Hspa9, Iscu, Lyrm4, Lyrm7, mt-Cytb, Nfs1, Ttc19, Uqcr10, Uqcrb, Uqcrc1, Uqcrc2, Uqcrfs1, Uqcrh, Uqcrq
